GO term: secondary metabolite biosynthetic process
Species: Pseudomonas aeruginosa PAO1
Database: Gene Ontology annotations
Description: The chemical reactions and pathways resulting in the formation of secondary metabolites, the compounds that are not necessarily required for growth and maintenance of cells, and are often unique to a taxon.
Identifier: GO:0044550
Synonyms: secondary metabolite biosynthesis
Parent terms: is a biosynthetic process; is a secondary metabolic process
Child terms with annotated genes: toxin biosynthetic process (2); siderophore biosynthetic process (32); polyketide biosynthetic process (5)
Aspect: biological process
Evidence codes: IBA biological aspect of ancestor; IDA direct assay; IEA electronic annotation; IMP mutant phenotype

Genes annotated directly (11):
- fabH: involved in, IBA
- PA3286 (3-oxoacyl-ACP synthase): involved in, IBA
- PA3327 (non-ribosomal peptide synthetase): involved in, IBA; IEA
- pchF (pyochelin synthetase): involved in, IBA
- pqsA (anthranilate--CoA ligase): involved in, IMP PMID:12426334; IBA
- pqsB (hypothetical protein): involved in, IMP PMID:12426334
- pqsC (hypothetical protein): involved in, IMP PMID:12426334; IBA
- pqsD (3-oxoacyl-ACP synthase): involved in, IMP PMID:12426334; IDA PMID:18728009
- pqsE (thioesterase PqsE): involved in, IMP PMID:12426334
- pqsH (2-heptyl-3-hydroxy-4(1H)-quinolone synthase): involved in, IDA PMID:20662781
- pvdD (pyoverdine synthetase D): involved in, IBA; IEA

Genes annotated directly: involved in, IEA (6):
pvdL, ambB, pchE, pvdJ, PA2402, ambE

Further genes annotated to more specific terms (29):
ccmC, ccmF, fpvA, fur, opmQ, PA1221, PA2393, PA2403, PA2412, PA3109, PA4198, PA5174, pchA, pchB, pchC, pchD, pcpS, pvcC, pvdA, pvdE, pvdF, pvdG, pvdH, pvdN, pvdO,
pvdP, pvdQ, pvdR, pvdT
